Organism: Gallus gallus
Source: Gene Ontology annotations
Aspect: biological process
Evidence codes: IEA electronic annotation

Genes annotated directly (2):
- EIF2AK2 (eukaryotic translation initiation factor 2 alpha kinase 2): involved in, IEA
- PDCD2 (programmed cell death 2): involved in, IEA

Further genes annotated to more specific terms (17):
- A0A8V1A9M9
- DHX36 (DEAH-box helicase 36)
- DPF2 (double PHD fingers 2)
- FLCN (folliculin)
- HES1 (hes family bHLH transcription factor 1)
- HSPA9 (heat shock protein family A (Hsp70) member 9)
- MIXL1 (Mix paired-like homeobox)
- MYB (MYB proto-oncogene, transcription factor)
- NFE2L2 (nuclear factor, erythroid 2 like 2)
- NOTCH1 (notch 1)
- NUDT21 (nudix hydrolase 21)
- PCID2 (PCI domain containing 2)
- PPP1R36 (protein phosphatase 1 regulatory subunit 36)
- PRKDC (protein kinase, DNA-activated, catalytic polypeptide)
- PUS7 (pseudouridine synthase 7)
- TCF15 (transcription factor 15 (basic helix-loop-helix))
- YTHDF2 (YTH domain family, member 2)

GO term: regulation of hematopoietic progenitor cell differentiation
Any process that modulates the frequency, rate or extent of hematopoietic progenitor cell differentiation.
Identifier: GO:1901532
Synonyms: regulation of haematopoietic progenitor cell differentiation; regulation of haemopoietic progenitor cell differentiation; regulation of hemopoietic progenitor cell differentiation
Parent terms: is a regulation of cell differentiation
Regulates: regulates hematopoietic progenitor cell differentiation
Child terms with annotated genes: negative regulation of hematopoietic progenitor cell differentiation (9); positive regulation of hematopoietic progenitor cell differentiation (3); regulation of hematopoietic stem cell differentiation (7); regulation of myeloid progenitor cell differentiation (2); regulation of lymphoid progenitor cell differentiation (7)
